Organism: Bos taurus
Source: Gene Ontology annotations
Aspect: molecular function
Evidence codes: IBA biological aspect of ancestor; IEA electronic annotation

Genes annotated directly (7):
- PIK3CA: enables, IBA
- PIK3CD: enables, IBA
- PIK3C2G: enables, IEA
- PIK3CB: enables, IBA
- PIK3C2B: enables, IEA; IBA
- PIK3CG: enables, IEA
- PIK3C2A: enables, IEA; IBA

GO term: 1-phosphatidylinositol-4-phosphate 3-kinase activity
Catalysis of the reaction: a 1-phosphatidyl-1D-myo-inositol 4-phosphate + ATP = a 1-phosphatidyl-1D-myo-inositol 3,4-bisphosphate + ADP + H+.
Identifier: GO:0035005
Synonyms: phosphatidylinositol-4-phosphate 3-kinase activity
Parent terms: is a phosphatidylinositol kinase activity
